esterinduced
Homo sapiens, Harmonizome dataset GeneRIF Biological Term Annotations

Set type: biological term
Association: gene-biological term associations from literature-supported statements describing functions of genes
Measurement: association by literature curation

Genes (9):
ALOX12, CD163, CD44, CDKN1A, ITGA6, ITGB4, JUN, PRKCD, PRKCE
